Organism: Homo sapiens
Source: GenCC gene-disease validity submissions

Genes (1):
- LIMS2 (LIM zinc finger domain containing 2): limited (autosomal recessive, Ambry Genetics); limited (unknown, Labcorp Genetics (formerly Invitae)) PMID:12167643 PMID:25589244; limited (autosomal recessive, PanelApp Australia) PMID:16317048 PMID:25589244

Disease: autosomal recessive limb-girdle muscular dystrophy type 2W
Identifier: MONDO:0014788
